# gustatory receptor neuron of the adult pharynx

Organism: Drosophila melanogaster
Source: Alliance of Genome Resources curated wild-type expression

Gustatory receptor neuron that innervates the adult pharynx and projects to the subesophageal zone.

Genes expressed here (2):
- Gr66a (Gustatory receptor 66a): (adult stage, in situ reporter) PMID:19246397; (adult stage, in situ reporter) PMID:20878781
- Gr93a (Gustatory receptor 93a): (adult stage, in situ reporter) PMID:19246397

Further genes annotated to more specific terms (24):
Gr22e, Gr28b, Gr43a, Gr64a, Gr9a, Ir100a, Ir10a, Ir11a, Ir20a, Ir25a, Ir56a, Ir60b, Ir67c, Ir76b, Ir7a, Ir94a, Ir94b, Ir94c, Ir94f, Ir94h, mtt, nompC, ppk28, Tmc

Identifier: FBbt:00110886
Parent terms: is a adult gut-innervating neuron; is a adult gustatory receptor neuron; is a adult PNS neuron; part of peripheral nervous system
Child terms with annotated genes: dorsal cibarial sense organ neuron (8); labral sense organ chemosensory neuron (9); ventral cibarial sense organ neuron (17)
